Organism: Homo sapiens
Source: Enrichr library lncHUB lncRNA Co-Expression
Set type: genes whose expression correlates most with the named gene across public RNA-seq samples
Resource: https://amp.pharm.mssm.edu/lnchub/

Genes (100):
NCAM1, PCDHGC3, APBA2, PCDHGA12, NIM1K, PCDHGB6, AMER2, GFAP, LSAMP, KIF1B, B3GAT1, ELAVL3, SNN, CADM2, GPM6A, KLHL32, PCDHGA11, TRIM9, PLP1, DNAJC18, CACNG7, PCYT1B, RND2, PCDHGA5, MTURN,
DPYSL2, SCD5, SHISA7, PLEKHB1, FAM168A, PAQR6, NLGN3, CASTOR3P, PCDHGC5, PCDHGA7, GRIA4, GRIK4, ALDOC, DSCAM, DNER, FMN2, VXN, SCHIP1, PCDHGA10, KCNJ10, PCDHGA8, PHYHIPL, PEA15, CDH20, PCDHGA1,
SYT11, PCDHGA3, PCDHGA2, PHLPP1, MTSS2, OLIG1, GPRC5B, PPP2R2B, PCDHGB1, DTNA, TMOD2, THRA, OLIG2, PCDHGA6, MIR9-1HG, NDRG2, PCDHGB3, HEPN1, PCDHGC4, BAALC, MLC1, TSC22D4, PCDHGB4, GPM6B, RFTN2,
PCDHGB7, DENND5A, PCDHGB2, PCDHGA9, PCDHGB5, FAM181B, DCLK2, CLASP2, QKI, RFX4, CMTM5, PCDHGA4, APC2, SLAIN1, TTYH1, NLGN2, FEZ1, CTNND2, JAKMIP2, CADM4, HEPACAM, CLIP2, IQCJ-SCHIP1, GRIA3, SOX2

Gene list: SOX2-OT
